# AR (androgen receptor)

Organism: Homo sapiens
Source: ChEA3 tissue library, fibroblast
Content: genes co-expressed with the factor in samples of this tissue

Co-expressed genes (300):
HOXA11, RP11-328L11.1, CLVS1, DAPK2, R3HDM2, SRARP, RPS4Y1, AC005086.1, SREK1, PTGR3, MAB21L1, TSHZ1, DDX6P2, RP11-333E13.4, GAPDHP23, LYN, FOXF2, RPL23AP91, NPFFR1, SIM1, RP11-217O12.1, PCYT1B, PRSS40A, GRIK2, RASSF6,
RPS18P1, RP5-1174J21.1, CRX, DYNLT4, SNX29, GATC, FRMPD3, PGPEP1, RP11-941H19.1, MASP1, GPR157, MOBP, AL022237.3, PTMAP5, RP11-378G13.2, CPHL1P, PSPN, CTD-2272G21.2, RP11-244J10.1, POLB, TERB2, CRLF2, RP11-289K10.1, CCDC57, RP11-959I15.1,
EEF1GP1, ANKRD29, AC096649.1, EEF1A1P25, ATP5F1EP2, STAR, RPL32P28, RNF150, FGD5P1, KLRK1, CCDC175, TRMT9B, HSH2D, RPL38P3, TTLL9, PCBD2, TMEM105, PHACTR1, PPIAP15, RP11-466F5.3, RP11-742D12.1, RP11-585K6.2, ZNF516, USP9Y, RP1-296G17.3,
PSD4, RP11-311D14.1, RP11-302F12.1, CCDC149, RBMY2FP, PROSER3, RP11-255I10.1, RPL6P25, AC093142.2, RP11-200A13.2, GDF7, AC092570.3, RPL21P107, GAPDHP68, RP11-306I1.1, SPMIP5, OSR2, WNT5A, RD3, ZNF736P9Y, EIF1AY, LILRB5, RPLP0P2, GAPDHP67, ZNF843,
INGX, LPO, TRPM6, FRMD1, ERLIN2, RPL12P38, RP11-583F2.1, SLC35A2, DOC2A, ARHGEF9, NMRK1, SCAI, GATA2, TCIM, RP11-159H10.1, MNT, RPL36AP21, TNS3, FFAR1, MAST1, POM121L9P, EPS15P1, PCDHGA8, RP11-371A22.1, TBX5,
RPL12P26, RP5-1097F14.1, RP11-551L14.4, USP53, CFAP97D1, CD22, GSTO2, CABP4, RP11-275I14.2, ANKRD62, RPL32P33, AICDA, RP11-350E12.5, FOXI2, RP11-1348G14.1, GAPDHP32, HOXA10, DUOX1, DDX3Y, KRTAP4-16, SGSM1, GABRG3, MBL1P, RBBP8P1, MOG,
AL354828.2, GAD2, PTPN13, TBC1D27P, TBX4, UCN3, TLCD2, MRO, FMNL1, HSD17B7P2, CTD-2547L16.3, TCF23, RASA4B, HMCN2, CD37, WNT9B, POTEE, ZNF19, WBP2NL, AARD, CD180, KIR3DX1, CIMIP5, AP1S3, IFNL3P1,
TVP23C, RP11-252A24.2, AC156455.2, CELA2A, MAS1, INPP4B, GAPDHP21, CTB-159G17.3, HOXA13, BAAT, OPRD1, RP11-231P20.2, LRMDA, TAS2R4, HERC2P3, ENOSF1, RP11-329N22.2, KLF15, GALNT4, OR7E148P, GAPDHP46, TPT1P9, ZDHHC8BP, SLIT1, RP11-624J6.2,
RP11-568J23.1, ABCC13, UBE3D, RP11-108K3.5, NEIL1, TRIM58, PTPN7, NLGN4Y, RPS16P9, CCDC170, RPL6P30, XXBAC-BCX105G6.12, CRB1, RP4-738P11.4, PRR23C, FLT1, PDK1, TTLL10, AC004461.4, TCAM1P, NR2F1, ATP1A4, HRH4, DUSP22, ANKRD34A,
MKRN9P, CORIN, RP11-638L3.4, DENND2B, SHC1P2, RP11-346M5.1, CHRM5, BRDT, ADPRHL1, CYB5R2, SLC16A10, SLITRK2, RPS20P4, TRPM8, RP11-553E24.1, PPP1R2B, RIPPLY3, RP11-722G7.1, ASGR1, SKIDA1, ALDH1L1, RP11-85G20.2, SACK1H, NLRP12, MYO1F,
OXTR, NTNG2, DMC1, ZNF396, P2RX3, DTWD2, CDC42BPA, BNIP3P37, FUT6, RP3-468K18.7, AC092638.2, GAPDHP40, IRAG1, DCX, RP11-10G12.2, SMPD3, MRPS17P1, SHOX2, DYNC2I1, HYAL4, RPL36AP15, SHCBP1L, RPL22P11, SLC24A4, CCDC142,
XPNPEP3, HS3ST4, ALOX12P2, RND1, ADCY4, C1QTNF12, C16orf82, LAIR1, SACK1F, VPS53, CLEC7A, PADI4, MIR9-1HG, PHYHD1, MTCO1P25, RASAL1, ABHD1, NIN, KCP, RP11-118F2.2, FZD2, AL353898.1, RPS27AP2, TMEM150B, CTC-281F24.3
